FFAT motif binding
Mus musculus, Gene Ontology annotations

Binding to a FFAT motif, a short motif containing diphenylalanine in an acidic tract that targets proteins to the cytosolic surface of the ER and to the nuclear membrane by binding directly to members of the VAP (VAMP-associated protein) protein family.

Identifier: GO:0033149
Parent terms: is a protein domain specific binding
Aspect: molecular function
Evidence codes: IEA electronic annotation; ISO sequence orthology

Genes annotated directly (3):
- Vapa (vesicle-associated membrane protein, associated protein A): enables, IEA; ISO
- Vapb (vesicle-associated membrane protein, associated protein B and C): enables, ISO
- Mospd2 (motile sperm domain containing 2): enables, ISO
